# regulation of thymocyte migration

Organism: Sus scrofa
Source: Gene Ontology annotations
Aspect: biological process
Evidence codes: IBA biological aspect of ancestor; IEA electronic annotation

Any process that modulates the frequency, rate or extent of thymocyte migration.

Genes annotated directly (1):
- AIRE (autoimmune regulator): involved in, IBA; IEA

Further genes annotated to more specific terms (2):
XCL1, CCR2

Identifier: GO:2000410
Synonyms: regulation of thymic lymphocyte migration
Parent terms: is a regulation of T cell migration
Regulates: regulates thymocyte migration
Child terms with annotated genes: positive regulation of thymocyte migration (2)
